# calcium-mediated signaling using intracellular calcium source

Organism: Homo sapiens
Source: Harmonizome dataset GO Biological Process Annotations 2015
Set type: biological process

A series of molecular signals in which a cell uses calcium ions released from an intracellular store to convert a signal into a response. (Gene Ontology, GO_0035584)

Genes (12):
ADGRL1, BCAP31, DMTN, FIS1, FKBP1B, GPR143, HOMER2, KDR, NTRK2, PRKACA, PTGFR, RYR2

Link: http://amigo.geneontology.org/amigo/term/GO:0035584
